sporulation resulting in formation of a cellular spore
Saccharomyces cerevisiae S288C, Gene Ontology annotations

The process in which a relatively unspecialized cell acquires the specialized features of a cellular spore, a cell form that can be used for dissemination, for survival of adverse conditions because of its heat and desiccation resistance, and/or for reproduction.

Identifier: GO:0030435
Synonyms: cellular spore formation by sporulation; spore biosynthesis; spore differentiation; spore formation
Parent terms: is a sporulation; is a anatomical structure formation involved in morphogenesis
Child terms with annotated genes: sexual sporulation resulting in formation of a cellular spore (124); spore wall biogenesis (51)
Aspect: biological process
Evidence codes: IDA direct assay; IEA electronic annotation; IGI genetic interaction; IMP mutant phenotype

Genes annotated directly (13):
- UBX7 (Ubx7p): involved in, IMP PMID:14755638
- RIM20 (Rim20p): involved in, IMP PMID:11698381
- UBX6 (Ubx6p): involved in, IMP PMID:14755638
- UBX4 (Ubx4p): involved in, IMP PMID:14755638
- POG1 (Pog1p): involved in, IDA PMID:22959267; IMP PMID:22959267
- ADY3 (Ady3p): involved in, IMP PMID:11470404
- PRB1 (proteinase B): involved in, IMP PMID:2674123; IEA
- CTS2 (putative chitinase): involved in, IGI with UniProtKB:Q75CT5 PMID:18809304
- YSP3 (putative subtilisin-like protease YSP3): involved in, IEA
- RRT12 (Rrt12p): involved in, IEA
- RIM4 (Rim4p): involved in, IMP PMID:10806425
- SEC2 (guanine nucleotide exchange factor SEC2): involved in, IMP PMID:29293994
- XRS2 (Xrs2p): involved in, IMP PMID:15548595

Further genes annotated to more specific terms (121):
SUR7, LOH1, CHS5, BUD30, ADY4, SET1, YLR269C, TEP1, OSW1, GSC2, HHT1, FKS3, CDA1, EMI2, MCK1, SWM1, SEC14, GAS4, SPS18, SET2, RPS9A, CDA2, SMA2, MPC54, SHE10,
ARP2, VPS54, YNL018C, IRC14, SPO20, ACT1, RIM11, SPR6, CHS3, SHC1, PFS1, BMH1, ISC10, SPS100, RIM21, YVH1, DTR1, SPS22, SPS19, SEC4, YOR338W, MSS4, SMA1, DIT1, SPO19,
MRE11, QDR3, YNL296W, SPS2, ATG45, SPS1, SPO71, VPS13, ATG26, SDH5, DON1, SHP1, YSW1, IRC18, RAS2, GAS2, SPR28, GPA2, OSW2, SPO75, YNL194C, SMK1, YPL205C, SPO21, MUM3,
RIM9, YNL034W, AQY1, SPO16, SNC1, IML3, VID28, OSW7, QDR1, PAU8, SPR3, BMH2, SSO1, RHO1, CWP1, ERV14, DIT2, SPO14, FMP45, PMD1, SSP1, END3, SPS4, AMA1, FKS1,
LDO16, RIM101, CRR1, HHT2, MSO1, SPO73, GPB2, IRC19, SPO24, SSO2, SPO74, GLC7, SPO1, SSP2, RRT8, SPR1, LDS1, SPO77, LDS2, SNC2, GIP1
